Organism: Mus musculus
Source: miEAA, miRPathDB GO Biological process mature

microRNAs (8):
- mmu-miR-151-5p
- mmu-miR-1983
- mmu-miR-1b-3p
- mmu-miR-3097-5p
- mmu-miR-412-3p
- mmu-miR-471-3p
- mmu-miR-488-3p
- mmu-miR-669g

microRNA set: cation transport
